mitochondrial alpha-ketoglutarate transmembrane transport
Rattus norvegicus, Gene Ontology annotations

The process in which alpha-ketoglutarate is transported across a mitochondrial membrane, into or out of the mitochondrion.

Identifier: GO:1990550
Synonyms: mitochondrial 2-oxoglutarate transmembrane transport
Parent terms: is a alpha-ketoglutarate transport; is a carboxylic acid transmembrane transport
Aspect: biological process
Evidence codes: ISO sequence orthology

Genes annotated directly (1):
- Slc25a21 (solute carrier family 25 member 21): involved in, ISO
